GO term: hydro-lyase activity
Species: Escherichia coli K-12
Database: Gene Ontology annotations
Description: Catalysis of the cleavage of a carbon-oxygen bond by elimination of water.
Identifier: GO:0016836
Parent terms: is a carbon-oxygen lyase activity
Child terms with annotated genes: 3-dehydroquinate dehydratase activity (1); 3-isopropylmalate dehydratase activity (2); aconitate hydratase activity (4); carbonate dehydratase activity (2); dihydroxy-acid dehydratase activity (1); enoyl-CoA hydratase activity (6); fumarate hydratase activity (6); imidazoleglycerol-phosphate dehydratase activity (1); phosphogluconate dehydratase activity (1); phosphopyruvate hydratase activity (1); porphobilinogen synthase activity (1); prephenate dehydratase activity (1); pseudouridylate synthase activity (1); tryptophan synthase activity (2); uroporphyrinogen-III synthase activity (1); GDP-mannose 4,6-dehydratase activity (1); dTDP-glucose 4,6-dehydratase activity (2); 2-oxopent-4-enoate hydratase activity (1); L(+)-tartrate dehydratase activity (2); altronate dehydratase activity (1); cyanate hydratase activity (1); galactarate dehydratase activity (1); galactonate dehydratase activity (1); glucarate dehydratase activity (2); mannonate dehydratase activity (2); (3R)-hydroxyacyl-[acyl-carrier-protein] dehydratase activity (2); glyoxalase III activity (3); O-succinylbenzoate synthase activity (1); 2-methylisocitrate dehydratase activity (1); 2-methylcitrate dehydratase activity (1); D(-)-tartrate dehydratase activity (1); L-rhamnonate dehydratase activity (1); xylonate dehydratase activity (2); ADP-dependent NAD(P)H-hydrate dehydratase activity (1); tRNA threonylcarbamoyladenosine dehydratase activity (1)
Aspect: molecular function
Evidence codes: IBA biological aspect of ancestor; IDA direct assay; IEA electronic annotation

Genes annotated directly (6):
- dsdA (D-serine ammonia-lyase): enables, IDA PMID:4917239; IEA
- frlB (fructoselysine 6-phosphate deglycase): enables, IDA PMID:12147680
- ilvD (dihydroxy-acid dehydratase): enables, IBA; IEA
- menC (o-succinylbenzoate synthase): enables, IDA PMID:10194342; IEA; IBA
- nanY (2,7-anhydro-N-acetylneuraminate hydratase): enables, IDA PMID:32542330
- rhmD (L-rhamnonate dehydratase): enables, IBA; IEA

Genes annotated directly: enables, IEA (9):
- fumA (fumarase A)
- pheA (fused chorismate mutase/prephenate dehydratase)
- caiD (crotonobetainyl-CoA hydratase)
- edd (phosphogluconate dehydratase)
- fumB (fumarase B)
- nnr (NAD(P)HX epimerase/NAD(P)HX dehydratase)
- paaF (putative 2,3-dehydroadipyl-CoA hydratase)
- ttdB (L(+)-tartrate dehydratase subunit beta)
- fabZ (3-hydroxy-acyl-)

Genes annotated directly: enables, IBA (4):
- dgoD (D-galactonate dehydratase)
- yagF (D-xylonate dehydratase)
- yjhG (D-xylonate dehydratase)
- rspA (mandelate racemase/muconate lactonizing enzyme family protein RspA)

Further genes annotated to more specific terms (39):
acnA, acnB, aroD, can, cynS, cynT, eno, fabA, fadB, fadI, fadJ, fumC, fumD, fumE, garD, gmd, gudD, gudX, hchA, hemB, hemD, hisB, leuC, leuD, mhpD,
paaZ, prpD, psuG, rfbB, rffG, tcdA, trpA, trpB, ttdA, uxaA, uxuA, yajL, ybhJ, yhbO
